cortical endoplasmic reticulum lumen
Candida albicans SC5314, Gene Ontology annotations

The volume enclosed by the membranes of the cortical endoplasmic reticulum.

Identifier: GO:0099021
Parent terms: is a endoplasmic reticulum lumen; part of cortical endoplasmic reticulum
Aspect: cellular component
Evidence codes: IEA electronic annotation

Genes annotated directly (1):
- KAR2 (Hsp70 family ATPase): located in, IEA
